Macrophage, Colon epithelium
Homo sapiens, CellMarker 2.0

Cell Ontology: CL:0000235
Papers: Lack of Mucosal Cholinergic Innervation Is Associated With Increased Risk of Enterocolitis in Hirschsprung's Disease. Cellular and molecular gastroenterology and hepatology 2021 (PMID 33741501)
Tissue: Colon epithelium
Condition: normal

Marker genes (7):
- CCR2 (C-C motif chemokine receptor 2): review (PMID 33741501)
- CD14 (CD14 molecule): review (PMID 33741501)
- CSF1R (colony stimulating factor 1 receptor): review (PMID 33741501)
- CX3CR1 (C-X3-C motif chemokine receptor 1): review (PMID 33741501)
- FCGR1A (Fc gamma receptor Ia): reported as CD64; review (PMID 33741501)
- ITGAM (integrin subunit alpha M): review (PMID 33741501)
- ITGAX (integrin subunit alpha X): review (PMID 33741501)
